# Mre11 complex (GO:0030870)

Organism: Mus musculus
Source: miEAA, GO Annotations indirect mature

microRNAs (1):
- mmu-miR-140-5p
